GO term: negative regulation of axonogenesis
Species: Mus musculus
Database: Gene Ontology annotations
Description: Any process that stops, prevents, or reduces the frequency, rate or extent of axonogenesis.
Identifier: GO:0050771
Synonyms: down regulation of axonogenesis; down-regulation of axonogenesis; downregulation of axonogenesis
Parent terms: is a negative regulation of neuron projection development; is a negative regulation of neurogenesis; is a regulation of axonogenesis
Regulates: negatively regulates axonogenesis
Child terms with annotated genes: negative regulation of axon extension (37); negative regulation of collateral sprouting (10)
Aspect: biological process
Evidence codes: IDA direct assay; IEA electronic annotation; IGI genetic interaction; IMP mutant phenotype; ISO sequence orthology; ISS sequence or structural similarity

Genes annotated directly (11):
- Thy1 (thymus cell antigen 1, theta): involved in, ISS; ISO
- Syngap1 (synaptic Ras GTPase activating protein 1 homolog (rat)): acts upstream of or within, IDA (negatively regulates axonogenesis) PMID:15014045
- Gdi1 (GDP dissociation inhibitor 1): involved in, ISS; ISO; IEA
- Lrp4 (low density lipoprotein receptor-related protein 4): involved in, IMP PMID:22854782
- Ptk2 (PTK2 protein tyrosine kinase 2): acts upstream of or within, IMP (negatively regulates axonogenesis) PMID:15378065
- Rufy3 (RUN and FYVE domain containing 3): involved in, ISS; ISO
- Pten (phosphatase and tensin homolog): involved in, IMP PMID:16675393
- Efnb3 (ephrin B3): involved in, IDA (occurs in lateral nuclear group of thalamus; occurs in membrane) PMID:12383247
- Dab1 (disabled 1): acts upstream of or within, IGI with Stk25 (negatively regulates axonogenesis) PMID:21111240; IMP (negatively regulates axonogenesis) PMID:21111240
- Psen1 (presenilin 1): acts upstream of or within, IMP PMID:15548218
- Ephb2 (Eph receptor B2): acts upstream of or within, IDA (negatively regulates axonogenesis) PMID:12971893

Genes annotated directly: involved in, ISO (4):
Tsc2, Trak2, Rtn4, Mbp

Further genes annotated to more specific terms (44):
Actr3 Arhgap4 Bcl11a Ccr5 Cdh1 Cdk5 Cdkl3 Cit D130043K22Rik Dip2b Draxin Epha7 Fgf13 Fstl4 Hdac6 Ifrd1 Mag Map2 Mt3 Nrp1 Ntn1 Plxna3 Ptprs Rgma Rnf6
Rtn4r Ryk Sema3a Sema3f Sema3g Sema4f Sema5a Sema6c Sema6d Slit1 Slit2 Spart Tnr Trim46 Ulk1 Ulk2 Wnt3 Wnt3a Wnt5a
